BX322557.10
Homo sapiens, miEAA, NPInter precursor

microRNAs (5):
hsa-mir-148b, hsa-mir-30c-1, hsa-mir-24-1, hsa-mir-148a, hsa-mir-150
